ETV1 (ETS variant transcription factor 1)
Homo sapiens, ChIP-Atlas target genes

Method: ChIP-seq peaks within 1 kb of the transcription start site, averaged over public experiments; at most 1,000 genes are listed

Genes ranked by mean peak score (1000):
AKIRIN1, GTF2IRD2, GTF2IRD2B, XKR7, COQ3, EXOC2, SNRPB2, KDM5A, CCDC77, CLTC, U2SURP, TNPO3, MKRN3, DECR1, TEX10, TBPL1, RPS26, UTP25, ZFP64, SNAP29, PI4KA, RPL32, IPPK, PSMD12, ROBO3,
SCNM1, LYSMD1, ANKRD13D, WASL, UFD1, CDC45, NSA2, GFM2, CYP4V2, ATXN2, ATR, STMN3, SRD5A1, PRAME, KLHL20, MRPL10, LRRC46, ERCC1, LUC7L2, FMC1-LUC7L2, TMBIM6, CALR3, C19orf44, KLHL18, KIF9,
RBM22, FMC1, ZNF256, FBXW2, CYREN, USE1, JAGN1, PEX2, TMEM248, METTL18, FIRRM, DDX5, DPP9, RHOF, SEC14L1, BLOC1S5, DPY19L3, ZNF165, DUSP6, FASTKD4, SNRPB, TOMM6, UQCC6, MDM4, TSEN54,
CASKIN2, ALG10B, TPK1, PYM1, BOD1L1, NR1H2, PURB, PLAC8, UBXN6, MYL12A, PALB2, DCTN5, WDR24, SURF6, RBSN, KANSL3, B3GAT3, METTL9, SCYL3, CARS1, ALG10, ACTB, TAF3, TSSK6, NDUFA13,
DNAAF2, SNAP47, JMJD4, EIF5A2, MCM7, RPL29, CSNK1A1, DYNLT2, ERMARD, ZSCAN25, RWDD2B, TRIB3, TFAM, THOC5, MRPL38, MRPS33, BUD13, AP4M1, ATF4, SECISBP2, PLEKHG2, NDUFS3, KBTBD4, BRIX1, SFSWAP,
INO80C, ADPRHL1, GRPEL2, ERLIN2, MLLT11, CDC42SE1, FKBP1A, ZNF425, ZNF398, SNRPD1, RGL2, COPS9, SIRT6, ANKRD24, GOLPH3, NIP7, COG8, THUMPD3, GTF2H2C_2, MKRN1, ABI2, RPL37, PIGBOS1, PIGB, GATAD1,
GTF2H2C, H4C8, XPOT, CYBC1, ATG16L1, TES, LENG8, UBLCP1, DDX46, NPAT, ATM, MYBL1, MAGOH, RNF216, RAC1, MIA3, PAQR4, ZFP36L1, DEF6, SF3B6, SCAMP4, FAM228B, ADAT3, RRAS, ATP5MC2,
XPC, LSM3, FCHSD2, ATP7A, KMT5A, STAT1, XRCC5, USP34, EIF4EBP2, ENDOV, PANK3, CIMIP5, KXD1, TUT7, GTF2H2, MTERF1, ARPC3, PDE12, PGS1, BAG6, COPS7A, PSRC1, ISY1-RAB43, ISY1, ZNF594,
SLC35A5, ATG3, ZNF24, AAR2, SDHAF3, GOLGA3, PRMT3, NUTM1, NOP10, YARS1, S100PBP, ZMPSTE24, EXOSC4, CAP1, PNN, MRPS34, EME2, PSMC5, FTSJ3, CCDC174, STK35, MYL12B, LONP2, ABCC11, NF1,
METTL23, JMJD6, ZC3H11A, TPM1, SLX4, GABPA, ATP5PF, ZBTB37, LDAH, NFAT5, TOP3B, ZKSCAN3, TNFRSF10B, MTMR2, RPS7, LRWD1, ALKBH4, SMG5, TCTN3, MRPL53, MIER1, DNAI4, NCSTN, COPA, KCTD5,
PIK3R2, NCAM2, CDK17, IDH3B, CLBA1, NUDCD3, ZNF184, BCL2L13, PSMC2, OTUD7B, VPS37B, DNAJC1, BLOC1S1, PCCA, C2orf42, SPTLC1, ZBTB45, PEX12, SENP1, PFKM, AURKAIP1, UBXN8, TRIM38, TADA3, ARPC4-TTLL3,
ARPC4, JUN, RIPK1, UTP3, HARS2, HARS1, MTRNR2L2, CXCL8, HIRIP3, SMARCC2, RIC8B, NOP16, HIGD2A, C12orf57, EEF2K, GGT7, POM121, CAPRIN2, RPS14, VPS25, CLPTM1, DR1, MTIF2, STAM2, ECI1,
ULK4, SLC36A1, MGAT1, IKZF4, RRP15, PCBP1, RBM45, PPP1R9B, POLR2C, LSG1, BZW1, OST4, TXNDC17, KIAA0753, SENP7, IL17D, LTN1, SNRPE, NSUN4, GABPB1, ECT2, SLC35A4, APBB3, ARHGDIA, COLEC10,
STK4, SBK1, EDEM2, RRS1, KLHDC2, RFWD3, RAPGEF6, STAU1, ANKRD12, CHERP, TAF12, POLI, SARS1, TMEM230, POGZ, NOL11, EXOC5, AP5M1, NECAP2, SSBP1, CLN5, EIF4A1, ZNF121, KIFC1, DVL3,
ERCC6L2, EP300, WDR55, PTPN12, BCL2L1, WFDC3, DNTTIP1, SLC35H1, DDX39B, ADPRS, SCFD1, ZNF721, PIGG, LSM5, ZBED11, FIBP, RBAK-RBAKDN, RBAK, NBN, HIF1AN, HLCS, DMTF1, MTRNR2L8, ZEB1, GTF2A1,
PLK4, THAP1, PPIL4, RBM19, PPID, MON1B, CEP41, SLC9A8, WDR27, C6orf120, CPEB4, CYTH2, NSUN6, TPRKB, SNRPC, OVCA2, MRPL27, EME1, RAD50, SLC35E1, RUVBL1, USPL1, HMGB1, AADAT, MRPS23,
TAF1B, GSPT1, DPY19L4, PARG, METTL5, CKS2, PODNL1, DCAF15, RTL8A, LYPLA2, STYXL1, TMEM147, PIGL, CWC25, TRMT112, PRDX5, CPNE9, CCAR2, ZNF655, PROSER3, PRKAG1, COA1, TRIM13, AHCTF1, ARK2N,
CHCHD5, KRT18, VPS72, SDHC, DYNLRB1, TBL3, PFN1, TMEM198, CHPF, SBNO2, PSMF1, PPP6R1, NT5C, SPIDR, DDX27, EFTUD2, DNAAF19, NRAS, ARPC2, PIP4P2, BLOC1S4, PCM1, MAD2L1BP, YTHDF3, TAF1C,
SH3GL1, ZNF518A, TSSC4, NMNAT1, MORC3, LZIC, LTO1, TAF11, CCDC50, ERCC5, AP2S1, PUSL1, ACAP3, TOR1A, ALKBH2, POMP, ZNF384, TSNAX, ARHGAP22, TMEM60, PHTF2, TBC1D17, GTF3C2, CHMP3, AKT1S1,
ZC3H18, TIMM23, UBL7, RALY, TPT1, POLR2J3, ITGB5, AP3B2, SF3A3, DSCC1, USP39, C2orf68, ANAPC5, USP3, NIPBL, MYL6B, EIF1AD, BANF1, CORO1C, PEAK1, HMG20A, HNRNPLL, UBE2Q1, ATF1, GFUS,
TMBIM4, RHBDD2, ING4, RGP1, GBA2, TATDN1, NDUFB9, ZDHHC4, CCNT1, MFF, LAS1L, FLOT1, POM121C, MRPS31, ZKSCAN1, TMEM223, SNUPN, VCF1, MTNAP1, ALG13, STOM, DAXX, CTU1, PMPCA, ENTR1,
PPP1CA, ATMIN, MAPK8IP3, ETV3, RCOR3, NUP54, ZSCAN32, ZNF174, NUDT1, MRM2, LOC114841035, FKBP2, NSUN5, CLPB, SEPTIN9, SKIC2, NELFE, SPRY2, CPT2, WDR45B, GOSR2, ERBIN, ZKSCAN2, BAK1, ARL5B,
USP32, CIAO2B, CES2, H4C3, PARK7, COMMD5, APEH, GZF1, ZFP91, RPL27, CWC22, LDAF1, DNAH3, SMARCD2, GRK6, LHFPL5, TTC39A, C19orf25, BTBD1, SRA1, DDX19A, SH3TC1, GNAI2, PDCD6, EPN1,
DBNL, TOMM20, UNC50, COA5, EIF1B, YBEY, MCM3AP, FRG1, TMEM126A, EDC4, HGH1, APPL2, NGRN, IPO4, MINDY3, ITGB1, RBCK1, FAM8A1, ZDHHC6, VTI1A, LGALS1, CCDC102B, SRSF5, INAFM2, RMDN1,
CCDC117, PDAP1, BUD31, COX8A, PHB2, EIF3G, ALDOA, SLC25A53, GLYCTK, ZNF696, TRAF4, ZNF221, RMND1, DCPH1, SLC39A6, MTMR14, ADAM17, ZNF557, ZNF623, SNX30, SF3B3, OGFOD2, COG4, ATP13A1, ZNF668,
MTHFD2L, RPL6, RPS3A, SLC30A7, TRIM24, CD2BP2, SLC45A4, UEVLD, DBI, C2orf76, ARHGAP4, DHX34, GTF2H3, EIF2B1, ZNF7, PTK2, PEX6, SERINC3, ZMYND8, DOP1A, FZR1, PPP1R35, C1QBP, AP3B1, TNK2,
TAF13, ZNF561, SZRD1, RPN2, MROH8, XPO6, UBA52, UBXN2B, PPP1R15B, SLX1B, SLX1A, BOLA2B, BOLA2, RALB, DMAP1, RGPD2, RGPD1, INTS4, PPFIBP2, PIGW, MYO19, SH3TC2, IMPA1, HIGD2B, BBS4,
CSTF2, PRRG2, NOSIP, TMEM14B, HES6, LRRIQ3, FPGT-TNNI3K, FPGT, CBLL1, ARAP1, MED23, REXO5, ERI2, UBOX5, FASTKD5, PRKAR1B, FHL2, COQ8A, USP40, MTMR4, ACTR6, AQR, YIPF3, POLR1C, MRPL54,
CCDC9, APBA3, ZNF497, RFX3, YTHDF2, IFT88, TOR1AIP1, EMC8, COX4I1, ZSCAN9, ING5, RFESD, CST3, TRIB1, SLC33A1, HNRNPF, PAIP2, RSL24D1, TIRAP, THAP7, SNRPD3, GUCD1, ARID4A, POLG2, EFHC1,
SMIM14, SEPTIN7, ZNF787, LMX1B, ARHGAP11A-SCG5, ARHGAP11A, ZGRF1, LARP7, STK16, GLB1L, TSNARE1, HOMER1, GABPB2, EIF2B5, LYSET, MOAP1, NCAPD2, MRPL51, CZIB, ZNF684, UBE2L3, NSUN3, DHFR2, RPL23A, CDKAL1,
SKIL, SFI1, TRAPPC6B, TMEM268, SMIM15, UGGT1, LOC100289561, CYSTM1, SCAND1, KRR1, COX10, SYVN1, CFAP410, TRMT44, ACOX3, SMG8, TFCP2, GLI4, MINDY2, ANKRD31, GINS3, ZNF197, NME1-NME2, NME1, CLPTM1L,
MUL1, PIGV, MPZL3, ZFYVE16, USP33, FAM120B, CREBRF, EEFSEC, CCNI, ZBTB38, GALK2, COPS2, ZNF335, VPS37C, LRRC8A, KYAT1, CPOX, PRDM15, UBE2V1, WDR44, ACTA2, NDUFAB1, DCAF10, HSPA4, MCL1,
FANCL, FLOT2, UQCC4, CHD1L, BOLA2-SMG1P6, ARL4A, MRPS18C, HELQ, MTMR9, EDC3, PSMD6, GATAD2A, RBM34, ACYP2, WDR37, PSMB1, MAF1, MEA1, KLHDC3, RPS12, ERCC6, MAST4, SRSF9, DYNLL1, ACTR3,
ZC3HC1, LRRC61, C1orf74, ACTR3C, SCP2, MED18, RABGEF1, VPS36, MRPS16, RCAN1, DDX47, PACSIN2, TBP, POLR2M, ZNF277, SH2B1, DOCK4, TRIM11, TMEM185B, ACTR2, SPG11, MAP3K13, ALDH9A1, TFIP11, TIGD4,
HIPK1, ARFIP1, YIPF2, TIMM29, ETF1, SNU13, ORC5, TRA2B, FGF18, MYBBP1A, MAN2C1, WASHC2C, SNX3, GAPVD1, ARF3, NUDT5, CDC123, LAMTOR1, NFE2L2, ZNF217, SPHK2, RPL18, KMT2A, VMP1, PTRH2,
ANKRD18A, SELENOH, PYROXD1, ADH5, HEXA, SETD9, GFOD2, NPM3, IL17RD, WASHC4, PIK3CG, NOL10, RINT1, FDX1, SMG7, METTL6, EAF1, ATP5MJ, MAP1S, SPATA33, AVL9, SMAP2, TNFSF9, AGO3, H2AC19,
H2AC18, C1RL, PTPN23, EXT1, CFAP298-TCP10L, CFAP298, RPS6, HPN, DRC4, CSNK1G2, ATG101, TMEM222, C19orf53, GCFC2, TSG101, VMA12, POLDIP2, USP1, SRPRA, PIK3CA, TRAF7, USP16, GMEB1, UBXN1, ZNF687,
XAB2, TMEM138, TAB3, CYB561A3, SLC5A6, GPR35, ATRAID, SEC22B, SHC1, CKS1B, RABL2B, PUM3, MAGEF1, ZNF780A, MTOR, RPS16, ARL2BP, ZNF394, LMAN2, KLHDC4, THG1L, AP1M1, MRPS22, PDE4C, TBC1D16,
CCDC40, ZCWPW2, AZI2, ZNF717, WBP2, UBA6, TUT1, RIOK1, CAGE1, FOXN2, CDK11A, MEF2A, ADGRE5, UGGT2, AGGF1, PDE11A, SSU72, PRPF38A, ORC1, INTS1, GLRX3, SEC24A, WDR48, STK11IP, SCN11A,
ZNF512, ZNF408, ARHGAP1, SMIM26, GGA1, RTEL1, TMEM128, SNX1, KIF3B, ZFP62, CCZ1B, ARMC9, TCF12, RHOT2, LAMTOR4, PGAM5, H2BC12, H2AC12, PYCR2, KDM5C, NDUFS2, IQCH, AAGAB, CRADD, TTC23L
